Gene set: PMC6338800-41467 2018 8153 MOESM6 ESM.xlsx-Sheet1-PSCAN Analysis On LEADR-core Up Genes
Species: Homo sapiens
Database: Enrichr library Rummagene signatures
Study: PMC6338800
Set type: gene sets mined from supplementary tables of open-access papers
Resource: https://rummagene.com/

Labelled up (137):
POU6F1, ZIC3, MEIS3, FOS, NFIC, CEBPB, ISL2, FOXO6, PRRX1, FOXO3, FOXD1, FOXD2, NFE2, TBP, MIXL1, E2F2, REST, NFAT5, NOTO, NRL, MAFF, FOXP3, CEBPA, NHLH1, HMBOX1,
MYBL1, SRY, SOX8, FOXC2, FOSL2, TBX15, TBX1, LHX9, MEF2B, FOXI1, LBX2, HOXA5, ZIC4, LMX1B, GSX2, LMX1A, STAT1, HIC2, POU4F1, UNCX, JDP2, MGA, EN1, FOXL1, MEIS1,
RARA, FOXC1, MSX1, ESR1, BORCS8-MEF2B, HEY2, MSX2, HOXB3, NFATC2, IRF8, HESX1, MEF2D, CTCF, HOXA10, MAFG, ZNF410, MEIS3P2, IRF2, RUNX3, LBX1, RFX5, HOXD13, TBX4, ZNF354C, LHX6,
IRF7, HNF4A, ZBTB18, GSX1, FOSL1, JUND, ESX1, IRF9, MNX1, MEIS3P1, FOXG1, MZF1, FOXP1, ISX, ESR2, POU4F2, BSX, ZEB1, EBF1, NFKB1, FOXP2, JUNB, KLF13, HEY1, HNF1A,
NFATC1, RELA, NFE2L2, GBX2, MAX, LHX2, HOXB2, POU4F3, CENPB, SPI1, RUNX2, HNF1B, THAP1, RAX, NFIA, FOXF2, MAFK, GBX1, CDX2, DLX6, PRDM1, BARHL2, SOX9, SCRT2, CDX1,
HOXB13, NFKB2, FOXO4, SCRT1, FOXB1, IRF1, TFEC, HOXA13, ZIC1, NFATC3, USF1, NKX3-2
